FLI1 (Fli-1 proto-oncogene, ETS transcription factor)
Homo sapiens, ChEA3 tissue library, osteoblast

Content: genes co-expressed with the factor in samples of this tissue

Co-expressed genes (300):
KRT18, NLK, GTF2E1, RAB9B, BTN2A2, EPHA2, DDX52, FRMD4A, DDX47, TRAFD1, CCDC190, TBC1D22B, AKAP5, LTA4H, TMEM217, PDHB, PDLIM3, VPS45, MTA3, NEU3, MGARP, MEI4, SCAND3, AL358852.1, FBXL5,
CTPS2, SCO1, SPATS2, ZNF346, RFX5, KLHDC3, DUSP11, NECTIN2, GBP1, TGIF2, PPHLN1, PSTPIP2, GDPD1, REEP2, ARHGDIB, PPP6C, ATPAF2, CNOT11, CAMK2G, NFE2L3, CCDC50, ACP6, ADAMTS12, ZFAND6, INPP5J,
DNAJA2, ORMDL3, RAG1, RNF121, ARFIP2, SMARCA1, EBI3, TRIM62, TIGAR, CDH24, C5orf22, IFNGR2, ISYNA1, MRPL44, MAP1LC3A, SCD5, NCF2, RAB11FIP1, DBNDD1, TPM2, FAM53C, GARIN5A, NDUFA10, CELSR2, CDK7,
ABCG4, ZNF48, EXOC6, HMCES, MYL6, JUP, DNAJB6, NFS1, ADI1, TOP6BL, FAHD2B, WDR75, ECD, CNOT2, ANXA3, PIP5K1A, AVEN, SPRTN, KRT8, ARHGAP29, EMB, DHRS1, STAG3L4, TSLIG2, NEDD4L,
TYW2, AL034550.1, F12, SINHCAF, THOC5, PLS1, NSUN4, SEMA3D, RANBP17, MYRF, RWDD2A, HID1, U2AF1, CNN2, UQCRC2, SRPK1, SRGN, FBLIM1, FILIP1L, SP100, ARF3, YDJC, PACSIN3, SLC25A3, PLCXD2,
PDE6B, DNAJC18, ZNF185, NECAP2, FKBP1B, UQCC1, BCAT2, ST6GALNAC5, KLHL4, TGFB2, NDUFAF7, OXTR, CABYR, AGBL5, PDLIM1, UBA3, ZNF207, ACTG2, AJUBA, COG2, TSPAN9, RARB, NDRG3, RPS3AP26, METTL22,
DNAH8, MPLKIP, MED12L, CCDC28B, FOXS1, DHRS11, C3orf52, FSD1, ALDH1B1, SYNGR2, FBXO22, TMEM237, EMCN, SPOP, TRIM37, FAHD2A, PRPSAP1, DUX4L26, CTAGE1, PUS10, LPAR5, RP11-302B13.1, TFEB, TRAF4, OVCH2,
SH2D7, GAPDHP45, TMEM38A, RP11-402G3.3, NOX4, CCDC117, ARRB1, TDRKH, LANCL2, MAP3K7CL, CSRP2, ZNF226, OAZ2, SNX6, GPALPP1, RNF8, LRATD2, ITGA4, MPP7, SPTBN2, SAR1B, PTCD3, RAC3, PPP1R13B, AHCY,
LLGL2, RBP1, EIF2B4, PEAR1, RARS2, SLC25A12, ALDH9A1, FTLP14, GRIP1, ITGB4, RIGI, KIFBP, PALLD, ITPRID2, CDKN1B, SALL2, ANAPC7, YARS2, MAP3K9, MAPK12, ETF1, TUFT1, G3BP2, PICK1, SLC25A35,
OCIAD2, MB21D2, RBBP7, TP53RK, TNFAIP1, RPL13AP20, PCDH10, CCDC85C, NOL4L, MRPS9, ARAP2, FNBP1L, FAR2, CERKL, CIAPIN1, RPRD1A, TSEN54, RPS7P1, MYH10, EOGT, C5orf46, PRKAB1, SP110, PRKCZ, MPZL2,
CORO2A, PDHX, ZCCHC10, GIPC3, SLC16A14, HDIP1, ACOT9, TYW5, ZSCAN2, STRADB, CABLES1, SNRPN, BTBD10, STX1B, VPS25, RP11-413E6.11, MEST, RHOJ, NOC3L, BCHE, SPATC1L, NIPSNAP1, NPRL2, TMEM102, CST1,
PCCB, TMEM183A, CTNNA1P1, TP53, TMEM165, CAND2, MED19, ZNF749, RPL23AP66, SLC7A4, TRAPPC2, TIMCC, ZBED11, GMPR2, GOT2, PSTK, KCNMB4, LARGE2, UCP2, TSPAN6, PSMA5, ZC4H2, H3P16, KIF9, MORF4L2
